Organism: Homo sapiens
Source: Enrichr library Rare Diseases AutoRIF ARCHS4 Predictions
Set type: genes associated with a disease
Resource: https://amp.pharm.mssm.edu/geneshot/

Genes (200):
PTAFR, DOCK2, IGF2R, CCRL2, HLA-E, NFKB1, SUN2, LILRB4, CCR5, SIGLEC9, ADORA2A, VSIR, SOCS3, FURIN, APOL6, RIN3, KCNQ1, IL1RN, PTPRE, LILRA6, RAPGEF1, PILRA, SLAMF7, FBRS, SLC12A6,
CTSS, STK40, LYN, PTGS2, PSAP, ITGAM, ZC3H12A, PRKCD, ZNF710, IRF5, TLR2, OGFR, LILRB1, TAP1, CCR1, NFKB2, BCL6, TRIM25, SAMHD1, C5AR1, SLC43A2, LGALS9, HELZ2, MXD1, LAPTM5,
TLR8, GPSM3, TNIP1, ADGRE2, APOBR, PLAUR, ARAP1, RXRA, RELB, IL17RA, NCKAP1L, PIK3R5, MMP19, VASP, LCP2, MGAT1, PLEKHO1, VAV1, DDX60L, AP5B1, HCK, SQOR, EHBP1L1, STXBP2, AOAH,
SSH2, MOB3C, DENND3, HCLS1, SUSD6, ARHGEF11, ELF4, IL10RA, AMPD3, SECTM1, NCF1B, SIGLEC1, TCIRG1, ARHGAP27, ARHGAP30, NAMPT, TICAM1, GMIP, NINJ1, WAS, TEP1, NOD2, RNF149, TNFRSF14, BCL3,
TMEM127, NIBAN1, LCP1, PLEKHO2, FMNL1, RNF19B, CEBPB, DHX58, SOD2, TNFAIP2, PLCB2, TOM1, ELL, ARRB2, LITAF, IRAK3, CFP, GBP2, RASSF2, ADCY7, MYO1F, EHD1, THEMIS2, CLEC4E, SLC15A3,
NFAM1, CYBB, TBC1D2B, IL6R, OGFRL1, MAN2B1, PFKFB3, SIRPA, CTSZ, TLR1, WIPF1, ACSL1, GRN, SPI1, PPP1R18, NPL, FCGR2C, TGFB1, RELT, LILRB2, CFLAR, PIK3AP1, GPR84, ITGAX, EFHD2,
TNFRSF1B, STX11, MAPKAPK2, MYO9B, FOSL2, CHST15, FGR, RASSF5, EMILIN2, IRF1, CYTH4, SBNO2, CSF1R, AQP9, LSP1, KLF13, CD302, OSCAR, BACH1, N4BP1, ADAM8, CLEC7A, LILRB3, CSF2RB, HCAR2,
KDM6B, PLEKHM2, GRAMD1A, GRK2, NADK, PPM1M, ADA2, TYMP, NCF2, TRAF1, CD4, LRRC25, MX2, TBXAS1, MPEG1, UNC93B1, FGL2, MCL1, CHST11, DOCK8, FCGRT, SMAP2, TLR4, STAT6, CYTH1

Set: Amaurosis fugax
